# Klra2

Organism: Mus musculus
Source: miEAA, miRTarBase mature

microRNAs (8):
- mmu-miR-466i-3p
- mmu-miR-743a-3p
- mmu-miR-466f-3p
- mmu-miR-743b-3p
- mmu-miR-466o-3p
- mmu-miR-329-3p
- mmu-miR-362-3p
- mmu-miR-466m-3p
